Multiple Carboxylase Deficiency, Neonatal or Early Onset Form
Mus musculus, SMPDB, Enrichment Map gene sets

Identifier: SMP0000564
Note: members projected from human orthologs

Genes (4):
Acacb Btd Hlcs Spcs1
